systemically
Homo sapiens, Harmonizome dataset GeneRIF Biological Term Annotations

Set type: biological term
Association: gene-biological term associations from literature-supported statements describing functions of genes
Measurement: association by literature curation

Genes (24):
AR, BDNF, CD274, CXCL12, CXCL13, CXCR4, CXCR5, CYTL1, EGFR, FAP, FASLG, FGF21, GHRL, HAMP, HSF1, IFNAR2, IFRD1, IGFBP1, IL6, NCOA3, PON3, PRL, SERPINE1, TNFRSF1B
